# 18410693-TableS7

Organism: Homo sapiens
Source: Harmonizome dataset GeneSigDB Published Gene Signatures
Set type: PubMedID
Association: gene-PubMedID associations by PubMedID of publication reporting gene signature
Measurement: association by data aggregation

Genes (68):
- MEF2C (myocyte enhancer factor 2C)
- REEP5 (receptor accessory protein 5)
- HMGCS1 (3-hydroxy-3-methylglutaryl-CoA synthase 1)
- LAT (linker for activation of T cells)
- LRRC8C (leucine rich repeat containing 8 VRAC subunit C)
- CSRP2 (cysteine and glycine rich protein 2)
- CDK9 (cyclin dependent kinase 9)
- LCK (LCK proto-oncogene, Src family tyrosine kinase)
- UBASH3A (ubiquitin associated and SH3 domain containing A)
- IL23A (interleukin 23 subunit alpha)
- CD24P4 (CD24 molecule pseudogene 4)
- PLCG2 (phospholipase C gamma 2)
- HLA-DRB4 (major histocompatibility complex, class II, DR beta 4)
- PIK3AP1 (phosphoinositide-3-kinase adaptor protein 1)
- BLNK (B cell linker)
- HLA-DPB1 (major histocompatibility complex, class II, DP beta 1)
- BTK (Bruton tyrosine kinase)
- SYNE3 (spectrin repeat containing nuclear envelope family member 3)
- MAL (mal, T cell differentiation protein (MAL blood group))
- CD47 (CD47 molecule)
- VPREB3 (V-set pre-B cell surrogate light chain 3)
- SLC60A2 (solute carrier family 60 member 2)
- USP20 (ubiquitin specific peptidase 20)
- TRAT1 (T cell receptor associated transmembrane adaptor 1)
- TSPAN14 (tetraspanin 14)
- HLA-DMA (major histocompatibility complex, class II, DM alpha)
- HLA-DMB (major histocompatibility complex, class II, DM beta)
- SYVN1 (synoviolin 1)
- TCF7 (transcription factor 7)
- PRKCQ (protein kinase C theta)
- HLA-DRB5 (major histocompatibility complex, class II, DR beta 5)
- PTPN7 (protein tyrosine phosphatase non-receptor type 7)
- FXYD2 (FXYD domain containing ion transport regulator 2)
- NBR1 (NBR1 autophagy cargo receptor)
- HLA-DPA1 (major histocompatibility complex, class II, DP alpha 1)
- KCTD1 (potassium channel tetramerization domain containing 1)
- HMGCR (3-hydroxy-3-methylglutaryl-CoA reductase)
- SELENOW (selenoprotein W)
- POU2AF1 (POU class 2 homeobox associating factor 1)
- SH2D1A (SH2 domain containing 1A)
- SNX2 (sorting nexin 2)
- CD79A (CD79a molecule)
- TCL1A (TCL1 family AKT coactivator A)
- BCL11B (BCL11 transcription factor B)
- CD19 (CD19 molecule)
- BIN2 (bridging integrator 2)
- CD7 (CD7 molecule)
- HLA-DRB1 (major histocompatibility complex, class II, DR beta 1)
- GNAQ (G protein subunit alpha q)
- EBF1 (EBF transcription factor 1)
- CD3D (CD3 delta subunit of T-cell receptor complex)
- CD79B (CD79b molecule)
- INSR (insulin receptor)
- PAX5 (paired box 5)
- NHERF1 (NHERF family PDZ scaffold protein 1)
- TRBC2 (T cell receptor beta constant 2)
- NUCB2 (nucleobindin 2)
- HLA-DRA (major histocompatibility complex, class II, DR alpha)
- TFDP2 (transcription factor Dp-2)
- TESPA1 (thymocyte expressed, positive selection associated 1)
- WASHC4 (WASH complex subunit 4)
- IGHM (immunoglobulin heavy constant mu)
- INPP5D (inositol polyphosphate-5-phosphatase D)
- SLIT1 (slit guidance ligand 1)
- CD3E (CD3 epsilon subunit of T-cell receptor complex)
- RAB32 (RAB32, member RAS oncogene family)
- CD74 (CD74 molecule)
- TRAK1 (trafficking kinesin protein 1)

Study: PMID:18410693
Link: http://genesigdb.org/genesigdb/signaturedetail.jsp?signatureId=18410693-TableS7
